# TSC22D1 (TSC22 domain family member 1)

Organism: Homo sapiens
Source: ChEA3 tissue library, liver
Content: genes co-expressed with the factor in samples of this tissue

Co-expressed genes (300):
CARD19, NT5C3AP1, STMP1, NT5C3A, PIP4P2, H2AC6, RGS10, ACRBP, PDE6H, DNM3, CAVIN2, GPR55, TMEM40, AKAP19, ENKUR, PRUNE1, PTP4A2P2, TPT1P4, UBXN11, PPBPP2, TUBB1, AGBL5, GNG11, FRMD3, BEND2,
P2RY12, ATL1, MED12L, DYTN, LGALS12, PXT1, DAPP1, SRSF8, VN1R110P, PTCRA, SVIP, MLH3, RGS18, DDX11L1, PDCD10, ZNF185, RP11-550F7.1, GNG8, ZNF438, H3-3A, RD3L, RP11-628J14.1, GRAP2, SPACA9, TRAPPC2,
MAP3K7CL, TMEM50A, INKA1, E2F6P4, ZFAND1, BANK1, RP11-142C4.5, PIP4K2A, SH3BGRL, PLEKHA8P1, RARRES2P4, TNNC2, ACCSL, RP11-1180F24.1, SLA2, LY6G5C, CTD-3214H19.16, NAT8B, GP9, JSRP1, FAM81B, LIMS1, ELOVL7, PF4, DIMT1,
CMTM5, RAB11A, RP11-578F21.9, LANCL3, SCFD2, SLC18A2, SMIM5, GLYATL1P1, ZNF271P, PRR29, EMC3, GP1BA, EFHC2, CCL5, GUCY1B1, MPIG6B, CCDC175, RGS6, TM6SF1, FLJ42102, TLR5, RP11-142C4.4, GP6, NRGN, OST4,
TRAPPC3L, GLA, STON2, RSPH9, RPL23AP37, ARL6IP5, ARMC3, RP3-370M22.8, WHAMMP2, AP000705.8, PRKAR2B, SPX, METTL21EP, ALOX12, TRBV7-5, TUBA4A, MAX, TTC33, DDX11L2, CD226, TUBA8, MMD, RP11-420K14.3, TRAPPC1, ANKRD55,
AP003068.18, PCP2, F13A1, CPNE5, OR2B6, SNN, ASS1P1, MFSD1, GLYATL1P2, TRPC2, RSU1, ARPC1B, MYZAP, HACD4, MORC1, FTH1P20, OR2B2, LY6G6F, CXCR2P1, AC007906.1, PRIMPOL, SNAP23, TMEM17, BPIFB3, C12orf76,
TREML1, RP11-420K14.2, LMOD3, TBPL1, TMEM91, RP1-34B20.4, CCT6A2P, GNAZ, RPA1, GLYATL2, NEXN, RAP2B, GP5, GET1, CLK3P2, PCNP, DNAH12, MIR1199, FTH1P7, HNRNPA1P40, TRBV5-4, RSPH14, MARCKSL1P2, TP53TG3D, TLK1,
DEDD, MARCHF2, YPEL5, PTGES3L, CATSPER1, ANKDD1B, ARHGAP18, RBX1, RRM2P3, CFAP161, RNF212B, RUFY1, RP11-179A10.2, LAMTOR1, PLAAT1, BEX3, SV2C, SPANXN4, SEC14L5, SLFN14, SELP, SH3BGRL3, ESAM, VDAC3, LEPROT,
TREML3P, RAB4A, CETN4P, SKAP2, LOXHD1, PSTPIP2, RP11-368N21.1, CIDECP1, PCMTD1, GP1BB, MTURN, LYPLAL1, CABP5, DDX11L16, PRTFDC1, INKA2, SCGB1C2, AF146191.1, ZNF365, AFAP1L2, KIF28P, HSPB3, KIF2A, UIMC1, SH3BGRL2,
ITGA2B, POC1B, RIOK3, FTH1P8, CCT6A3P, NIFKP3, RP11-203M5.6, ARMCX6, PTGS1, MPL, SH3TC2, AC006509.7, LGALSL, AL356053.1, SLC8A3, FKBP1C, UBL4A, TBXA2R, DRC7, MEIS1, PF4V1, CYP2F2P, PVALB, DDX11L9, TRBV7-2,
SMPD4P1, WHAMMP3, P2RX1, CRBN, SCLT1, RAB37, RP11-578C11.2, GGTA1P, TRBV7-4, MCEMP1, WFDC3, ADIPOR1, ZCCHC17, LSMEM1, GSTM5, SBSPON, H3C10, AP1S2, CAPZA2, SRSF6, AC093616.4, TRBV28, CKLF-CMTM1, M1AP, RAB27B,
STX7, PELI2, PLCH1, NCBP2L, TMSB15A, RNF11, PLA2G12A, SMIM3, PTGES3L-AARSD1, H1-6, RAB33A, CNST, CAMTA1, DNAAF11, TMC1, ARHGAP6, FAM30C, XIRP2, MBNL1, GSTA6P, THEM5, RPL23AP82, XPNPEP1, KCNRG, PCDHGA10
